bladder squamous cell carcinoma
Homo sapiens, Harmonizome dataset DISEASES Text-mining Gene-Disease Association Evidence Scores

A carcinoma of bladder that is manifested in squamous cells of the bladder. (Human Disease Ontology, DOID_3742)

Set type: disease
Association: gene-disease associations from automated text-mining of biomedical literature
Measurement: association by text-mining

Genes (10):
S100A7 UPK2 SDF4 SERPINB6 ANG FGF2 LYZ HMBS TP53 PTGS2
